Triazolam
Homo sapiens, Harmonizome dataset HMDB Metabolites of Enzymes

A triazolobenzodiazepine that has formula C17H12Cl2N4. (Chemical Entities of Biological Interest Ontology, CHEBI_9674)

Link: http://www.hmdb.ca/metabolites/HMDB15034
Set type: metabolite
Association: protein-metabolite associations by manual literature curation
Measurement: association by literature curation

Genes (25):
CYP2C8 CYP2C9 CYP3A4 CYP3A5 CYP3A7 GABRA1 GABRA2 GABRA3 GABRA4 GABRA5 GABRA6 GABRB1 GABRB2 GABRB3 GABRD GABRE GABRG1 GABRG2 GABRG3 GABRP GABRQ GABRR1 GABRR2 GABRR3 TSPO
